GO term: protein-lysine N-methyltransferase activity
Species: Danio rerio
Database: Gene Ontology annotations
Description: Catalysis of the transfer of a methyl group from S-adenosyl-L-methionine to the epsilon-amino group of a lysine residue in a protein substrate.
Identifier: GO:0016279
Synonyms: protein (lysine) methyltransferase activity; protein lysine methylase activity
Parent terms: is a protein methyltransferase activity; is a lysine N-methyltransferase activity
Child terms with annotated genes: calmodulin-lysine N-methyltransferase activity (1); histone H3K79 methyltransferase activity (1); histone H4K20 methyltransferase activity (7); histone H3K4 methyltransferase activity (18); histone H3K9 methyltransferase activity (8); histone H3K36 methyltransferase activity (10); histone H3K27 methyltransferase activity (4)
Aspect: molecular function
Evidence codes: IBA biological aspect of ancestor; IEA electronic annotation; ISS sequence or structural similarity

Genes annotated directly (8):
- setd3 (SET domain containing 3, actin histidine methyltransferase): enables, IBA
- setd6 (SET domain containing 6, protein lysine methyltransferase): enables, IEA; ISS; IBA
- smyd5 (SMYD family member 5): enables, ISS
- smyd4 (SET and MYND domain containing 4): enables, ISS
- vcpkmt (valosin containing protein lysine (K) methyltransferase): enables, IBA
- setd7 (SET domain containing 7, histone lysine methyltransferase): enables, IEA; ISS; IBA
- eef1akmt1 (EEF1A lysine methyltransferase 1): enables, IEA; ISS; IBA
- atpsckmt (fATP synthase c subunit lysine N-methyltransferase): enables, IEA; IBA

Genes annotated directly: enables, IEA (8):
- antkmt (adenine nucleotide translocase lysine methyltransferase)
- ash1l (ASH1 like histone lysine methyltransferase)
- ehmt1a (euchromatic histone lysine methyltransferase 1a)
- ehmt1b (euchromatic histone lysine methyltransferase 1b)
- ehmt2 (euchromatic histone lysine methyltransferase 2)
- nsd2 (nuclear receptor binding SET domain protein 2)
- setd2 (SET domain containing 2, histone lysine methyltransferase)
- si:dkey-190g11.3 (si:dkey-190g11.3)

Genes annotated directly: enables, ISS; IEA (4):
smyd2a, prdm9, kmt5aa, smyd2b

Genes annotated directly: enables, ISS; IBA; IEA (4):
etfbkmt, mettl13, mettl21a, eef1akmt2

Further genes annotated to more specific terms (29):
smyd1a, jarid2b, suv39h1b, prdm16, setdb1b, setdb2, ezh1, camkmt, prdm6, setd1ba, kmt5ab, kmt2d, kmt5c, kmt5b, kmt2a, dot1l, kmt2bb, kmt2cb, kmt2ba, setd1a, nsd1b, suv39h1a, setd1bb, nsd1a, kmt2ca,
smyd3, nsd3, setdb1a, ezh2
